# Tongue Neoplasms

Organism: Saccharomyces cerevisiae S288C
Source: Alliance of Genome Resources disease annotations
Evidence codes: IEA electronic annotation

Tumors or cancer of the TONGUE.

Associated genes (1):
- TSC11 (TORC2 complex subunit TSC11): marker via orthology, IEA based on RICTOR (Hsa)

Further genes annotated to more specific terms (4):
AAH1, MAD3, MPH1, MUP1

Identifier: DOID:9005873
Synonyms: tongue neoplasm; tongue neoplasms
Parent terms: is a tongue disease; is a Mouth Neoplasms
Child terms with annotated genes: tongue cancer (4)
